# ZNF782 (zinc finger protein 782)

Organism: Homo sapiens
Source: ChEA3 tissue library, lung
Content: genes co-expressed with the factor in samples of this tissue

Co-expressed genes (300):
ANKRD36 BIRC6 CPLANE1 USP34 VPS13A BDP1 SMG1P3 ERCC6L2 SMG1 SMG1P1 ALMS1 ATRX TAS2R30 RP11-1023L17.1 ZNF407 ATAD2B PSMD10P1 ZBED6 RIF1 KMT2C BPTF RP11-274B21.1 CEP350 CHD9 VPS13C
ATR SPDYE16 SPICE1 MKLN1 RP11-1264N5.1 BRWD1 NF1 SMG1P5 MDN1 KANSL1 ANKRD36B TAS2R18P CEP290 ERCC6 ZNF460 MGA MKRN5P LRRC37A4P AP000769.1 AC159540.14 ATM BAZ2B MON2 RAB11FIP1P1 ASH1L
ZNF207 DMXL1 TUT4 ANKRD26 SYNE2 TRPM7 FANCC RBM12B THADA AKAP9 ANKRD18A NFAT5 ZNF507 VPS13B THOC2 LRBA MAPK6P3 ZNF254 BTAF1 NCOR1 GPATCH2L ZNF510 LRRC37A2 ZNF678 WRN
GCC2 TAS2R50 HELZ ZNF81 INVS ZNF451 GPR52 DDX3P1 NBEAL1 USP45 SETX FRYL RALGAPA1P1 ZNF236 MED13 YBX1P7 NIPBL CHD6 RNF213 TAS2R63P PCM1 BLTP1 PFN1P2 GEN1 PHF14
ASXL2 NBEA PIKFYVE HERC1 AC018463.4 PHIP RALGAPB LRRC37A3 CEP295 RP11-274J7.3 ZNF780B CCNT2 TAS2R3 TAS2R19 GOLGB1 KNTC1 NOTCH2NLA KDM5A RP5-1049G16.4 SPDYE5 PHF20L1 ALOX12P2 CLDN20 NBPF22P VMP1
SF3A3P1 SETD2 BMS1P1 DDX18P5 ANKRD36C LCOR SREK1 RANBP17 ZNF292 SMC6 CEP192 PRSS48 FGD6 TAS2R64P DMTF1 SCAND3P1 BRWD3 LIG3 RICTOR HECTD4 NPIPB9 PRRC2C UBR3 MTND2P2 ZNF518A
UBR5 CENPC RP11-829H16.5 ZNF248 DIP2C-AS1 RPL6P7 DNAH14 UBR4 NSD1 OR13H1 MYCBP2 OR13K1P PHF3 RAPGEF6 ANKHD1 YTHDC2 RANBP2 BMP2KL NANOGP5 STAG3L5P ZNF107 SHPRH SFR1P1 ANKRD17 TMEM161B
RP11-289A15.1 PATJ SMC5 UBN2 RNF169 RPL12P20 SNX13 CTD-2146O16.1 SMAD2 TPR TASOR2 ZMYM2 AOPEP ITPR2 KRIT1 PRR14L LNPEP MDM4 DEPDC5 BMS1P22 UHRF2P1 ARFGEF1 TTC21B AC003989.4 TYRO3P
TMEM14EP RP11-619A10.1 SCAF11 MTATP6P19 CTD-2540L5.9 USP24 ZNF141 MTR GPR135 HMBOX1 SCAF8 RP11-157K17.5 ZFC3H1 MYSM1 RP11-1070B7.3 TAS2R46 LDHAL6B TAS2R20 DST OR1AA1P TUT7 LMBR1 PRPF3 SMG1P6 NUFIP2
ZNF75BP ZZZ3 TRIP11 POLA1 RP11-188C12.2 ATG2B AC004022.8 INO80D BOD1L1 ARID2 AC073109.2 RTTN CTC-250P20.1 NDUFB4P2 SNX18P3 CLASP1 RP11-367O10.1 AC012513.4 MTUS1 RP11-214J9.1 EID3 LRRTM2 EMSY RPL31P20 CHD2
SACK1A DIDO1 XRN1 SPATA31G1 LTN1 RP11-631M6.3 SP3 RP11-767L7.1 RP11-98J23.1 NDUFS5P1 NR2C2 CEP128 PHC3 FNBP4 WDR27 RP11-631M21.7 PAXBP1 CNTRL MLLT10 MSH3 RPL3P6 FBXL4 NPIPB4 GOLGA4 EDRF1
DNHD1 SPG11 GCFC2 ZNF33A DMXL2 SUPT16HP1 RP11-474L11.5 PCNX1 KMT2A AC092881.1 MTRNR2L1 TAS2R31 FNIP1 ALS2 JMJD1C RP11-568G11.4 CDK13 MRTFB TRRAP SUPT20H ELK4 RBAK AC007000.10 ZNF91 KCTD9P1
